Equine arteritis virus Bucyrus: curated Gene Ontology annotations
Source: UniProt-GOA
Evidence codes: EXP inferred from experiment; IPI physical interaction

ATP hydrolysis activity (molecular function, GO:0016887)
- rep (Replicase polyprotein 1ab): enables, EXP PMID:24369429

protein binding (molecular function, GO:0005515)
- rep: enables, IPI with UniProtKB:P19811-PRO_0000036626 PMID:34189273; enables, IPI with UniProtKB:P19811 PMID:34189273
